Organism: Mus musculus
Source: MSigDB 2026.2.Mm, Mammalian Phenotype Ontology

Members (78):
- Ackr1 (atypical chemokine receptor 1)
- Ackr4 (atypical chemokine receptor 4)
- Adam17 (a disintegrin and metallopeptidase domain 17)
- Adar (adenosine deaminase, RNA-specific)
- Ahr (aryl-hydrocarbon receptor)
- Aire (autoimmune regulator)
- Asah1 (N-acylsphingosine amidohydrolase 1)
- Bcl6 (B cell leukemia/lymphoma 6)
- Cabin1 (calcineurin binding protein 1)
- Cav1 (caveolin 1, caveolae protein)
- Ccl2 (C-C motif chemokine ligand 2)
- Ccr1 (C-C motif chemokine receptor 1)
- Cd36 (CD36 molecule)
- Cd44 (CD44 antigen)
- Clca1 (chloride channel accessory 1)
- Cpb2 (carboxypeptidase B2)
- Ctsc (cathepsin C)
- Cxcl5 (C-X-C motif chemokine ligand 5)
- Cxcr2 (C-X-C motif chemokine receptor 2)
- Dusp1 (dual specificity phosphatase 1)
- Enpp2 (ectonucleotide pyrophosphatase/phosphodiesterase 2)
- Fam3d (FAM3 metabolism regulating signaling molecule D)
- Foxp3 (forkhead box P3)
- Fyn (Fyn proto-oncogene, Src family tyrosine kinase)
- Gkn2 (gastrokine 2)
- Gpr21 (G protein-coupled receptor 21)
- Gpr35 (G protein-coupled receptor 35)
- Grem2 (gremlin 2, DAN family BMP antagonist)
- Hrh4 (histamine receptor H4)
- Ifih1 (interferon induced with helicase C domain 1)
- Ifngr1 (interferon gamma receptor 1)
- Il10 (interleukin 10)
- Il10ra (interleukin 10 receptor, alpha)
- Il13 (interleukin 13)
- Il17rc (interleukin 17 receptor C)
- Il18bp (interleukin 18 binding protein)
- Ing4 (inhibitor of growth family, member 4)
- Irak2 (interleukin-1 receptor-associated kinase 2)
- Lbp (lipopolysaccharide binding protein)
- Lepr (leptin receptor)
- Lyn (Lyn proto-oncogene, Src family tyrosine kinase)
- Mcoln2 (mucolipin 2)
- Mep1a (meprin 1 alpha)
- Mmp9 (matrix metallopeptidase 9)
- Mpl (Mpl proto-oncogene, thrombopoietin receptor)
- Ms4a7 (membrane-spanning 4-domains, subfamily A, member 7)
- Myd88 (myeloid differentiation primary response gene 88)
- Nipbl (NIPBL cohesin loading factor)
- Nlrp12 (NLR family, pyrin domain containing 12)
- Nlrp3 (NLR family, pyrin domain containing 3)
- Pglyrp2 (peptidoglycan recognition protein 2)
- Pilrb1 (paired immunoglobin-like type 2 receptor beta 1)
- Pip4k2c (phosphatidylinositol-5-phosphate 4-kinase, type II, gamma)
- Pld4 (phospholipase D family member 4)
- Ptgdr2 (prostaglandin D2 receptor 2)
- Ptgs2os (prostaglandin-endoperoxide synthase 2, opposite strand)
- Ptpn6 (protein tyrosine phosphatase, non-receptor type 6)
- Runx1 (runt related transcription factor 1)
- Selenok (selenoprotein K)
- Selenov (selenoprotein V)
- Sftpd (surfactant associated protein D)
- Siglece (sialic acid binding Ig-like lectin E)
- Slc6a14 (solute carrier family 6 (neurotransmitter transporter), member 14)
- Smpdl3b (sphingomyelin phosphodiesterase, acid-like 3B)
- Snx8 (sorting nexin 8)
- Spp1 (secreted phosphoprotein 1)
- Sros1 (non-coding RNA suppressor of Stat1)
- Sting1 (stimulator of interferon response cGAMP interactor 1)
- Ticam1 (TIR domain containing adaptor molecule 1)
- Tlr2 (toll-like receptor 2)
- Tmem268 (transmembrane protein 268)
- Tnf (tumor necrosis factor)
- Trim8 (tripartite motif-containing 8)
- Usp20 (ubiquitin specific peptidase 20)
- Xaf1 (XIAP associated factor 1)
- Zc3h12a (zinc finger CCCH type containing 12A)
- Zcchc3 (zinc finger, CCHC domain containing 3)
- Zfpm1 (zinc finger protein, multitype 1)

Gene list: MP_ABNORMAL_CHEMOKINE_LEVEL
deviation from the normal levels of any of the class of pro-inflammatory cytokines that attract and activate leukocytes
Exact source: MP:0008721
